patent foramen ovale
Homo sapiens, Rat Genome Database disease ontology annotations

A condition in which the FORAMEN OVALE in the ATRIAL SEPTUM fails to close shortly after birth. This results in abnormal communications between the two upper chambers of the heart. An isolated patent ovale foramen without other structural heart defects is usually of no hemodynamic significance.

Identifier: DOID:13620
Synonyms: atrial septal defect within oval fossa; defect, patent or persistent, ostium secundum; ostium secundum type atrial septal defect; patent oval foramen; persistent ostium secundum
Parent terms: is a atrial heart septal defect
Evidence codes: IAGP association of genotype and phenotype

Genes annotated directly (82):
- ABCC9 (ATP binding cassette subfamily C member 9): IAGP from ClinVar PMID:22608503
- ACTA1 (actin alpha 1, skeletal muscle): IAGP from ClinVar PMID:25741868
- ACTA2 (actin alpha 2, smooth muscle): IAGP from ClinVar PMID:15138499
- ADAMTS3 (ADAM metallopeptidase with thrombospondin type 1 motif 3): IAGP from ClinVar PMID:30450763
- AFF4 (ALF transcription elongation factor 4): IAGP from ClinVar PMID:25730767
- AGO1 (argonaute RISC component 1): IAGP from ClinVar PMID:25741868
- AGO2 (argonaute RISC catalytic component 2): IAGP from ClinVar PMID:25741868
- AGO4 (argonaute RISC component 4): IAGP from ClinVar PMID:25741868
- AHCY (adenosylhomocysteinase): IAGP from ClinVar PMID:19177456
- ARID1A (AT-rich interaction domain 1A): IAGP from ClinVar PMID:25741868
- ARID1B (AT-rich interaction domain 1B): IAGP from ClinVar PMID:25741868
- ASXL1 (ASXL transcriptional regulator 1): IAGP from ClinVar PMID:25741868
- ASXL3 (ASXL transcriptional regulator 3): IAGP from ClinVar PMID:25741868
- BICD2 (BICD cargo adaptor 2): IAGP from ClinVar PMID:23664119
- BRAF (B-Raf proto-oncogene, serine/threonine kinase): IAGP from ClinVar PMID:17551924
- CCND2 (cyclin D2): IAGP from ClinVar PMID:25741868
- CDH23 (cadherin related 23): IAGP from ClinVar PMID:28492532
- CENPF (centromere protein F): IAGP from ClinVar PMID:25741868
- CHD7 (chromodomain helicase DNA binding protein 7): IAGP from ClinVar PMID:16400610; IAGP from ClinVar PMID:25741868
- CNTN6 (contactin 6): IAGP from ClinVar PMID:21681106
- COL1A1 (collagen type I alpha 1 chain): IAGP from ClinVar PMID:28492532
- COL3A1 (collagen type III alpha 1 chain): IAGP from ClinVar PMID:25741868
- COL4A2 (collagen type IV alpha 2 chain): IAGP from ClinVar PMID:22209247
- COMMD8 (COMM domain containing 8): IAGP from ClinVar PMID:25741868
- CREBBP (CREB binding lysine acetyltransferase): IAGP from ClinVar PMID:25741868
- CRIPT (CXXC repeat containing interactor of PDZ3 domain): IAGP from ClinVar PMID:25741868
- CTNNB1 (catenin beta 1): IAGP from ClinVar PMID:25741868
- DEPDC5 (DEP domain containing 5, GATOR1 subcomplex subunit): IAGP from ClinVar PMID:25741868
- DNMT3A (DNA methyltransferase 3 alpha): IAGP from ClinVar PMID:21067377
- DOT1L (DOT1 like histone lysine methyltransferase): IAGP from ClinVar PMID:37827158
- EFTUD2 (elongation factor Tu GTP binding domain containing 2): IAGP from ClinVar PMID:25741868
- EP300 (EP300 lysine acetyltransferase): IAGP from ClinVar PMID:25741868
- FBXL4 (F-box and leucine rich repeat protein 4): IAGP from ClinVar PMID:23993193
- FGFR1 (fibroblast growth factor receptor 1): IAGP from ClinVar PMID:16757108
- FLNC (filamin C): IAGP from ClinVar PMID:17576681
- GATA4 (GATA binding protein 4): IAGP from ClinVar PMID:20854389
- GNB1 (G protein subunit beta 1): IAGP from ClinVar PMID:25741868
- GRIA4 (glutamate ionotropic receptor AMPA type subunit 4): IAGP from ClinVar PMID:25741868
- HADHB (hydroxyacyl-CoA dehydrogenase trifunctional multienzyme complex subunit beta): IAGP from ClinVar PMID:25741868
- IMPDH2 (inosine monophosphate dehydrogenase 2): IAGP from ClinVar PMID:25741868
- KAT6A (lysine acetyltransferase 6A): IAGP from ClinVar PMID:17374998
- KAT6B (lysine acetyltransferase 6B): IAGP from ClinVar PMID:22265014; IAGP from ClinVar PMID:25741868
- KIF7 (kinesin family member 7): IAGP from ClinVar PMID:16199547
- KLHL7 (kelch like family member 7): IAGP from ClinVar PMID:25741868
- KMT2D (lysine methyltransferase 2D): IAGP from ClinVar PMID:25741868
- LARP7 (La ribonucleoprotein 7, transcriptional regulator): IAGP from ClinVar PMID:25741868
- LOXHD1 (lipoxygenase homology PLAT domains 1): IAGP from ClinVar PMID:24033266
- LRP2 (LDL receptor related protein 2): IAGP from ClinVar PMID:25741868
- LTBP4 (latent transforming growth factor beta binding protein 4): IAGP from ClinVar PMID:19836010; IAGP from ClinVar PMID:25741868
- LZTR1 (leucine zipper like post translational regulator 1): IAGP from ClinVar PMID:25741868
- MAGEL2 (MAGE family member L2): IAGP from ClinVar PMID:25473036
- MED13L (mediator complex subunit 13L): IAGP from ClinVar PMID:25741868
- MIPEP (mitochondrial intermediate peptidase): IAGP from ClinVar PMID:25741868
- MRTFB (myocardin related transcription factor B): IAGP from ClinVar PMID:25741868
- MT-TL1 (mitochondrially encoded tRNA leucine 1 (UUA/G)): IAGP from ClinVar PMID:10799437
- MTFMT (mitochondrial methionyl-tRNA formyltransferase): IAGP from ClinVar PMID:22499348
- MYO15A (myosin XVA): IAGP from ClinVar PMID:17546645; IAGP from ClinVar PMID:24033266
- MYT1L (myelin transcription factor 1 like): IAGP from ClinVar PMID:25741868
- NAV2 (neuron navigator 2): IAGP from ClinVar PMID:25741868
- NOTCH2 (notch receptor 2): IAGP from ClinVar PMID:25741868
- PCGF2 (polycomb group ring finger 2): IAGP from ClinVar PMID:25533962
- PDHA1 (pyruvate dehydrogenase E1 subunit alpha 1): IAGP from ClinVar PMID:25741868
- PIEZO2 (piezo type mechanosensitive ion channel component 2): IAGP from ClinVar PMID:25741868
- PIGQ (phosphatidylinositol glycan anchor biosynthesis class Q): IAGP from ClinVar PMID:16199547
- PIK3CA (phosphatidylinositol-4,5-bisphosphate 3-kinase catalytic subunit alpha): IAGP from ClinVar PMID:27631024
- PTPN11 (protein tyrosine phosphatase non-receptor type 11): IAGP from ClinVar PMID:11992261
- RNASEH2B (ribonuclease H2 subunit B): IAGP from ClinVar PMID:16845400
- SALL1 (spalt like transcription factor 1): IAGP from ClinVar PMID:28492532
- SATB2 (SATB homeobox 2): IAGP from ClinVar PMID:25741868
- SETD5 (SET domain containing 5): IAGP from ClinVar PMID:25741868
- SHOC2 (SHOC2 leucine rich repeat scaffold protein): IAGP from ClinVar PMID:22670144
- SHOX (SHOX homeobox): IAGP from ClinVar PMID:21681106
- SMC1A (structural maintenance of chromosomes 1A): IAGP from ClinVar PMID:25741868
- SON (SON DNA and RNA binding protein): IAGP from ClinVar PMID:25741868
- TBX19 (T-box transcription factor 19): IAGP from ClinVar PMID:25741868
- TBX5 (T-box transcription factor 5): IAGP from ClinVar PMID:25741868
- TCOF1 (treacle ribosome biogenesis factor 1): IAGP from ClinVar PMID:25741868
- TECPR1 (tectonin beta-propeller repeat containing 1): IAGP from ClinVar PMID:32641753
- TLR9 (toll like receptor 9): IAGP from ClinVar PMID:32641753
- TMEM208 (transmembrane protein 208): IAGP from ClinVar PMID:25741868
- TSPEAR (thrombospondin type laminin G domain and EAR repeats): IAGP from ClinVar PMID:24033266
- TYR (tyrosinase): IAGP from ClinVar PMID:19865097

Genes annotated directly: IAGP from ClinVar (17):
COL2A1, SMARCE1, ADNP, MSTO1, KDM5A, AAR2, KMT2A, NSD1, TUBB, KDM5B, RAF1, MYRF, PCLO, DHX9, SLC30A9, NAA30, SMAD4
